D-336MG
Homo sapiens, Harmonizome dataset GDSC Cell Line Gene Expression Profiles

Set type: cell line
Association: gene-cell line associations by differential expression of gene across cell lines
Measurement: gene expression by microarray

High expression (159):
COL8A2, ENPP1, P3H1, HAPLN1, FZD1, PRELP, PITX2, PDIA5, MXRA8, MXRA5, ARSF, TPST1, CUL1, ADCY7, GLT8D1, TNC, P4HA2, EPYC, GLT8D2, COL11A1, PLOD1, PRDX4, ASPN, LINC00312, BGN,
OMD, COL10A1, MYL1, GTF2H5, DSE, CDH11, PRRX1, EHBP1, SSPN, P4HA1, EMC1, NID1, GRM1, RHCE, NID2, COL1A1, TMEM168, LRRC15, ADGRA2, ANGPTL2, FKBP9, TAB2, TIMP4, THY1, P3H4,
GPX7, SLC38A3, PEX12, LMCD1, PDZRN3, KIFAP3, PTN, PCOLCE, RHD, POFUT2, TRPA1, PLXDC1, PDE8B, BACE1, DIRAS3, PIGK, CNN3, PPIC, CXCL14, LPL, CRELD1, PLXND1, COL8A1, TENT5A, FGF7,
MDFI, NEO1, NDUFC2, ITGB5, SEC22A, CLN5, BHLHE41, PPP4R2, ECM2, MATN2, TMED3, PTGFR, ARL4A, ANGPT1, COL5A1, COL14A1, COL1A2, PRUNE2, COXFA4L2, GPC4, SDF4, PPIB, CSRP2, LUM, CALU,
SIDT2, PPP1R3C, EMILIN1, LFNG, VPS52, ARL2BP, VKORC1, STON1, EXT2, KCNMB4, KCTD12, COPZ2, SH3BP5, OLFML3, FGFR2, HTRA1, LEFTY2, SEC13, TSPAN15, MAN1B1, IBTK, DPT, PI15, A2M, DTWD1,
PDIA3, COL5A2, UBE2D4, FBLN5, ADAMTS2, BMP1, MKRN2, CTSO, ERGIC2, LRRC17, CALD1, TBL2, SLC22A17, DNASE1L1, GLB1, SLC2A10, ASAP3, STX2, OLFML2B, PTH1R, ACTA2, USP25, MC5R, SERPINH1, MRC2,
PTPRB, CADM3, PDGFRB, CILP, SSR1, TSEN2, GZMA, MST1L, RORB

Low expression (145):
MORF4L2 RAB40A AIRE SLC22A1 SMARCD1 NAP1L4 RNF44 NR5A2 PTPN3 TMEM40 FGF5 RBM14 P2RY1 TCEAL1 TES SIGIRR CYP39A1 HMGA1 PPIL2 TCF20 KIF24 PARP8 AHR NOP53 RBM17
SLC11A1 TRIB1 KCNS1 ECE1 GRTP1 MED25 DTX4 MRPS30 MARS1 MDM4 ARID4A GSTT1 MYCL SEMA4D CCDC6 CARD14 XRCC6 MTA2 NLGN1 MORC2 LONRF3 LIPE VRK2 EHMT1 MNX1
IRS4 BCR MYT1 FOCAD PHB2 CACNA1D TOP1 RUVBL2 GDPD3 AEN MOG MS4A2 VAC14 DNMT3A SNW1 GMEB2 LHX1 ZNF230 PTEN SFTPB TOMM22 EIF3D DEFA4 POLDIP3 SAE1
TFAM CNR1 THOC5 CDH16 UCP1 PIH1D1 SAMM50 EIF3FP2 TWNK FKBP4 EPB41L3 OGFR ATXN2 CDC42EP2 GRWD1 LIN28A EPHA1 GTF2E1 CDKN2A PTTG3P M6PR PLAGL2 PES1 MTAP HIC1
CDKN2B TMPRSS6 CLTA RASAL1 GLDC SINHCAF LIN7B NDUFA9 AOC3 RPS9 CD244 EEA1 CCNT1 GTPBP1 CA3 PPP1R13B TMEM33 CACNA2D1 ADGRE3 CAMK1D PA2G4 CYP2C8 OR12D2 EXOSC1 VDAC2
NFKBIB ANGEL1 BAZ2A SERPINB8 PDHA2 CERS4 PUS1 RBFOX1 ADIPOR2 POU3F2 NLE1 H4C2 RPL13A CCNJ RMND5B RPL18 NEDD4L PPM1B HSPA9 VEZT
